Set: MP:0011639 decreased mitochondrial DNA content
Species: Mus musculus
Database: Enrichr library MGI Mammalian Phenotype 2017
Set type: genes associated with a phenotype

Genes (9):
Ctf1, Lonp1, Oma1, Polg2, Prkg1, Rnaseh1, Sesn2, Sucla2, Tk2
